Organism: Mus musculus
Source: miEAA, GO Annotations mature

microRNAs (1):
mmu-miR-328-3p

microRNA set: negative regulation of calcium ion transmembrane transport via high voltage-gated calcium channel (GO:1904878)
